# TG(18:4(6Z,9Z,12Z,15Z)/22:5(4Z,7Z,10Z,13Z,16Z)/22:5(7Z,10Z,13Z,16Z,19Z))

Organism: Homo sapiens
Source: Harmonizome dataset HMDB Metabolites of Enzymes
Set type: metabolite
Association: protein-metabolite associations by manual literature curation
Measurement: association by literature curation

Genes (34):
- PNLIPRP2 (pancreatic lipase related protein 2 (gene/pseudogene))
- DGAT1 (diacylglycerol O-acyltransferase 1)
- LIPC (lipase C, hepatic type)
- MOGAT2 (monoacylglycerol O-acyltransferase 2)
- MOGAT1 (monoacylglycerol O-acyltransferase 1)
- CES1 (carboxylesterase 1)
- SLC27A1 (solute carrier family 27 member 1)
- PNPLA3 (patatin like domain 3, 1-acylglycerol-3-phosphate O-acyltransferase)
- APOB (apolipoprotein B)
- PLB1 (phospholipase B1)
- APOC3 (apolipoprotein C3)
- APOA5 (apolipoprotein A5)
- LIPA (lipase A, lysosomal acid type)
- PNLIP (pancreatic lipase)
- CEL (carboxyl ester lipase)
- P4HB (prolyl 4-hydroxylase subunit beta)
- MTTP (microsomal triglyceride transfer protein)
- APOA4 (apolipoprotein A4)
- PNLIPRP1 (pancreatic lipase related protein 1)
- MOGAT3 (monoacylglycerol O-acyltransferase 3)
- CPT2 (carnitine palmitoyltransferase 2)
- LPL (lipoprotein lipase)
- CETP (cholesteryl ester transfer protein)
- PNPLA4 (patatin like domain 4, phospholipase and triacylglycerol lipase)
- LIPF (lipase F, gastric type)
- MGLL (monoglyceride lipase)
- CPT1A (carnitine palmitoyltransferase 1A)
- LIPE (lipase E, hormone sensitive type)
- CPT1B (carnitine palmitoyltransferase 1B)
- LIPG (lipase G, endothelial type)
- DGAT2 (diacylglycerol O-acyltransferase 2)
- APOA1 (apolipoprotein A1)
- CD36 (CD36 molecule (CD36 blood group))
- APOE (apolipoprotein E)

Link: http://www.hmdb.ca/metabolites/HMDB55492
